keratin filament
Gallus gallus, Gene Ontology annotations

A filament composed of acidic and basic keratins (types I and II), typically expressed in epithelial cells. The keratins are the most diverse classes of IF proteins, with a large number of keratin isoforms being expressed. Each type of epithelium always expresses a characteristic combination of type I and type II keratins.

Identifier: GO:0045095
Parent terms: is a intermediate filament
Aspect: cellular component
Evidence codes: IBA biological aspect of ancestor; IDA direct assay; IEA electronic annotation; ISS sequence or structural similarity

Genes annotated directly (8):
- A0A8V0X889: located in, IEA
- CSNK1A1 (casein kinase 1 alpha 1): colocalizes with, ISS
- FBF1 (Fas binding factor 1): colocalizes with, IEA; ISS
- GPER1 (G protein-coupled estrogen receptor 1): located in, IEA
- KRT13 (keratin 13): is active in, IBA; IEA
- KRT14 (keratin 14): is active in, IBA | located in, IDA PMID:15157236
- LOC121109863 (microtubule-actin cross-linking factor 1-like): colocalizes with, IBA | located in, IEA
- SACK1H (scaffolding CK1 anchoring protein H): colocalizes with, IBA; IEA

Genes annotated directly: is active in, IBA (11):
A0A8V1A8U0, KRT10, KRT17, KRT23, KRT24, KRT40, KRT9, LOC100857659, LOC121107692, LOC771995, TCHP

Genes annotated directly: is active in, IBA | located in, IEA (16):
KRT7 KRT18 A0A8V0ZYG9 KRT8 KRT75L4 LOC107055419 KRT6A LOC431300 KRT75L1 KRT80 KRT75 LOC112529929 KRT75L2 LOC768978 KRT3 KRT5
